# CysB+Cbl iModulon

Organism: Escherichia coli K-12 MG1655
Source: iModulonDB, dataset precise815
Method: independent component analysis of an RNA expression compendium
Expression variance explained: 0.17%

Member genes:
- tauA (b0365): taurine ABC transporter periplasmic binding protein [Inorganic ion transport and metabolism]
- tauB (b0366): taurine ABC transporter ATP binding subunit [Inorganic ion transport and metabolism]
- tauC (b0367): taurine ABC transporter membrane subunit [Inorganic ion transport and metabolism]
- tauD (b0368): taurine dioxygenase [Secondary metabolites biosynthesis, transport, and catabolism]
- ssuB (b0933): aliphatic sulfonate ABC transporter ATP binding subunit [Inorganic ion transport and metabolism]
- ssuC (b0934): aliphatic sulfonate ABC transporter membrane subunit [Inorganic ion transport and metabolism]
- ssuD (b0935): FMNH2-dependent alkanesulfonate monooxygenase [Energy production and conversion]
- ssuA (b0936): aliphatic sulfonate ABC transporter periplasmic binding protein [Inorganic ion transport and metabolism]
- ssuE (b0937): NADPH-dependent FMN reductase [Function unknown]
- ydhP (b1657): putative transporter YdhP [Amino acid transport and metabolism]
- tcyJ (b1920): cystine ABC transporter periplasmic binding protein [Amino acid transport and metabolism]
- cbl (b1987): DNA-binding transcriptional activator Cbl [Transcription]
- cysP (b2425): thiosulfate/sulfate ABC transporter periplasmic binding protein CysP [Inorganic ion transport and metabolism]
- yfgH (b2505): lipoprotein YfgH [Cell wall/membrane/envelope biogenesis]
- nlpA (b3661): lipoprotein-28 [Cell wall/membrane/envelope biogenesis]
- sbp (b3917): sulfate/thiosulfate ABC transporter periplasmic binding protein Sbp [Inorganic ion transport and metabolism]
- cdh (b3918): CDP-diacylglycerol diphosphatase [Lipid transport and metabolism]
- iraD (b4326): anti-adaptor protein IraD, inhibitor of sigma(S) proteolysis [Function unknown]

Regulator: CysB and Cbl
Category: Amino Acid Metabolism
Overlap with the known regulon: precision 50%, recall 100%
